naltrexone
Rattus norvegicus, DrugCentral

Targets (5):
- Oprm1 (opioid receptor, mu 1): pKi 9.34; gpcr
- Oprk1 (opioid receptor, kappa 1): pKi 8.97; gpcr
- Chrna4 (cholinergic receptor nicotinic alpha 4 subunit): pIC50 4.51; ion channel
- Oprd1 (opioid receptor, delta 1): pKi 8.32; gpcr
- Sigmar1 (sigma non-opioid intracellular receptor 1): pKi 9.26; gpcr
